Organism: Sus scrofa
Source: Gene Ontology annotations
Aspect: biological process
Evidence codes: IEA electronic annotation

Genes annotated directly (2):
- LZTS2 (leucine zipper tumor suppressor 2): involved in, IEA
- CCDC69 (coiled-coil domain containing 69): involved in, IEA

Further genes annotated to more specific terms (7):
PRC1 AURKB INCENP KIF4A KIF23 MAP10 RACGAP1

GO term: spindle midzone assembly
The cell cycle process in which aggregation, arrangement and bonding together of a set of components to form the spindle midzone. The spindle midzone is the area in the center of the spindle where the spindle microtubules from opposite poles overlap.
Identifier: GO:0051255
Synonyms: spindle midzone biogenesis; spindle midzone biosynthesis; spindle midzone formation
Parent terms: is a microtubule-based process; is a cell cycle process; is a cellular component assembly; part of spindle assembly
Child terms with annotated genes: mitotic spindle midzone assembly (6); meiotic spindle midzone assembly (1)
